protein-containing complex binding
Candida parapsilosis CDC317, Gene Ontology annotations

Binding to a macromolecular complex.

Identifier: GO:0044877
Synonyms: protein complex binding
Parent terms: is a binding
Child terms with annotated genes: anaphase-promoting complex binding (3); nucleosome binding (2); G-protein beta/gamma-subunit complex binding (2); ribonucleoprotein complex binding (3); actin filament binding (11); proteasome binding (1); Arp2/3 complex binding (2); Swi5-Sfr1 complex binding (2); nascent polypeptide-associated complex binding (1)
Aspect: molecular function
Evidence codes: IEA electronic annotation

Genes annotated directly (3):
- CKS1 (cyclin-dependent protein kinase regulatory subunit): enables, IEA
- CPAR2_503830 (uncharacterized protein): enables, IEA
- TOR1 (phosphatidylinositol kinase-related protein kinase): enables, IEA

Further genes annotated to more specific terms (26):
- CDH1 (Cdh1p)
- ISW2 (DNA translocase)
- CAG1 (guanine nucleotide-binding protein subunit alpha)
- CPAR2_109260 (uncharacterized protein)
- MAD2 (spindle checkpoint protein)
- RAD51 (recombinase)
- CPAR2_405650 (uncharacterized protein)
- ARC40 (Arc40p)
- MRS7 (Mrs7p)
- APC1 (anaphase promoting complex subunit 1)
- BNI1 (formin)
- CPAR2_808760 (signal recognition particle subunit)
- CPAR2_602860 (uncharacterized protein)
- ARC18 (Arc18p)
- ARP2 (actin-related protein 2)
- ARC35 (Arc35p)
- DLH1 (recombinase)
- CPAR2_204310 (translation initiation factor 6)
- ARP3 (actin-related protein 3)
- MYO5 (myosin 5)
- CPAR2_802120 (uncharacterized protein)
- ARC19 (Arc19p)
- ARC15 (Arc15p)
- CPAR2_108750 (chromatin-remodeling ATPase)
- TPM2 (tropomyosin)
- GPA2 (guanine nucleotide-binding protein subunit alpha)
